positive regulation of ubiquitin protein ligase activity
Danio rerio, Gene Ontology annotations

Any process that activates or increases the frequency, rate or extent of ubiquitin protein ligase activity.

Identifier: GO:1904668
Synonyms: positive regulation of protein ubiquitination activity; up regulation of protein ubiquitination activity; up regulation of ubiquitin ligase activity; up regulation of ubiquitin protein ligase activity; up-regulation of protein ubiquitination activity; up-regulation of ubiquitin ligase activity
Parent terms: is a positive regulation of ubiquitin-protein transferase activity; is a regulation of ubiquitin protein ligase activity
Aspect: biological process
Evidence codes: ISS sequence or structural similarity

Genes annotated directly (1):
- ube2s (ubiquitin-conjugating enzyme E2S): involved in, ISS
